# cis-regulatory region sequence-specific DNA binding

Organism: Saccharomyces cerevisiae S288C
Source: Gene Ontology annotations
Aspect: molecular function
Evidence codes: IBA biological aspect of ancestor; IDA direct assay; IEA electronic annotation; IMP mutant phenotype

Binding to a specific upstream regulatory DNA sequence (transcription factor recognition sequence or binding site, located in cis relative to the transcription start site (i.e., on the same strand of DNA) of a gene transcribed by some RNA polymerase. Cis-regulatory sites are often referred to as a sequence motifs, enhancers, or silencers.

Genes annotated directly (14):
- ACE2 (DNA-binding transcription factor ACE2): enables, IDA PMID:8657150
- AFT1 (DNA-binding transcription factor AFT1): enables, IDA PMID:8670839
- ARG80 (Arg80p): enables, IDA PMID:12138185; IMP PMID:12138185; IEA
- ASH1 (DNA-binding transcription repressor ASH1): enables, IDA PMID:11171979
- COM2 (Com2p): enables, IBA
- CRZ1 (DNA-binding transcription factor CRZ1): enables, IDA PMID:11523797
- MAC1 (Mac1p): enables, IDA PMID:9867833
- MCM1 (transcription factor MCM1): enables, IEA
- MET31 (Met31p): enables, IDA PMID:9199298
- MET32 (Met32p): enables, IDA PMID:9199298
- MSN2 (stress-responsive transcriptional activator MSN2): enables, IDA PMID:8321194; IDA PMID:8641288; IDA PMID:8650168; IBA
- MSN4 (stress-responsive transcriptional activator MSN4): enables, IDA PMID:8321194; IDA PMID:8641288; IBA
- RAP1 (DNA-binding transcription factor RAP1): enables, IDA (has input ATF1) PMID:10487921; IDA PMID:12051841
- ROX1 (Rox1p): enables, IDA (has input ATF1) PMID:10487921

Further genes annotated to more specific terms (116):
ABF1, ACA1, ADR1, AFT2, ARR1, AZF1, BAS1, BDP1, BRF1, CAT8, CBF1, CST6, CUP2, CUP9, CYC8, DAL80, ECM22, EUC1, FHL1, FKH1, FKH2, FLO8, FZF1, GAL4, GAT1,
GCN4, GCR1, GIS1, GLN3, GZF3, HAA1, HAP1, HAP2, HAP3, HAP5, HCM1, HMLALPHA2, HMRA2, HMS1, HMS2, HOT1, HSF1, HTZ1, INO2, INO4, LAP3, LYS14, MATALPHA2, MBP1, MED8,
MGA1, MIG1, MIG2, MIG3, MOT3, MSN1, NRG1, NRG2, OAF1, PDC2, PDR3, PDR8, PHO2, PIP2, POG1, PUL4, PUT3, PZF1, RDS2, REB1, RFX1, RGM1, RGT1, RLM1, RME1,
RPN4, RSF2, RTG3, SDD4, SFL1, SIP4, SKN7, SKO1, SMP1, SRL3, STP1, STP2, SUM1, SWI4, SWI5, SWI6, TBF1, TDA9, TEC1, TFC1, TFC3, TFC4, TFC6, TFC7, TFC8,
THI2, TOD6, TOS8, TYE7, UGA3, UME6, UPC2, USV1, WHI5, XBP1, YAR1, YGR067C, YHP1, YOX1, YRR1, ZAP1

Identifier: GO:0000987
Parent terms: is a transcription cis-regulatory region binding
Child terms with annotated genes: RNA polymerase II cis-regulatory region sequence-specific DNA binding (114); RNA polymerase III cis-regulatory region sequence-specific DNA binding (9)
